17409455-TableS3
Homo sapiens, Harmonizome dataset GeneSigDB Published Gene Signatures

Study: PMID:17409455
Link: http://genesigdb.org/genesigdb/signaturedetail.jsp?signatureId=17409455-TableS3
Set type: PubMedID
Association: gene-PubMedID associations by PubMedID of publication reporting gene signature
Measurement: association by data aggregation

Genes (51):
ENPP2, FLI1, BCL2, RIPOR2, CD48, FBLN5, CELF2, SYNPO2, RHOH, IKZF1, ATM, ABCB1, GIMAP1, ARHGEF6, CCL19, RESF1, FRZB, TLR7, PBXIP1, ANKRD44, ATP8B1, ZSCAN18, SYNRG, ATP8A1, SLC25A20,
CHPT1, PARM1, PTPRC, RGS5, IL16, LMO2, DOCK2, GIMAP7, EVI2A, CD28, ARHGAP15, KLHDC1, ICAM2, CD79A, GYPC, SYNE1, TNRC6B, IRF8, IRAG2, INPP5D, ITM2A, ARL6IP5, ISCU, RUBCNL, EVI2B,
ARHGAP45
